Organism: Mus musculus
Source: Alliance of Genome Resources disease annotations
Evidence codes: IEA electronic annotation

Associated genes (1):
- Ctnna2 (catenin alpha 2): implicated via orthology, IEA based on CTNNA2 (Hsa)

Disease: complex cortical dysplasia with other brain malformations 9
A complex cortical dysplasia with other brain malformations characterized by profoundly impaired motor and cognitive development apparent from early infancy that has material basis in homozygous mutation in the CTNNA2 gene on chromosome 2p12.
Identifier: DOID:0061138
Synonyms: CDCBM9
Parent terms: is a autosomal recessive disease; is a complex cortical dysplasia with other brain malformations
